# ATP-dependent FeS chaperone activity

Organism: Dictyostelium discoideum
Source: Gene Ontology annotations
Aspect: molecular function
Evidence codes: IEA electronic annotation

Binding to and delivering metal ions to a target protein, driven by ATP hydrolysis.

Genes annotated directly: enables, IEA (4):
DDB_G0285329, nubp1, nubp2, nubpl

Identifier: GO:0140663
Synonyms: ATP-dependent FeS carrier activity
Parent terms: is a metallochaperone activity; is a ATP-dependent activity
